autosomal dominant limb-girdle muscular dystrophy type 2
Rattus norvegicus, Alliance of Genome Resources disease annotations

An autosomal dominant limb-girdle muscular dystrophy that has material basis in heterozygous mutation in the TNPO3 gene on chromosome 7q32.

Identifier: DOID:0110304
Synonyms: autosomal dominant limb-girdle muscular dystrophy type 1F; LGMD1F; muscular dystrophy limb-girdle type 1F
Parent terms: is a autosomal dominant limb-girdle muscular dystrophy
Evidence codes: IEA electronic annotation

Associated genes (1):
- Tnpo3 (transportin 3): implicated via orthology, IEA based on TNPO3 (Hsa), Tnpo-SR (Dme)
